Organism: Homo sapiens
Source: Enrichr library lncHUB lncRNA Co-Expression
Set type: genes whose expression correlates most with the named gene across public RNA-seq samples
Resource: https://amp.pharm.mssm.edu/lnchub/

Genes (100):
- ZFHX4 (zinc finger homeobox 4)
- ZNF286A (zinc finger protein 286A)
- TAS2R50 (taste 2 receptor member 50)
- ZNF451 (zinc finger protein 451)
- RC3H1 (ring finger and CCCH-type domains 1)
- H2BC18 (H2B clustered histone 18)
- MTX3 (metaxin 3)
- ZNF460 (zinc finger protein 460)
- TAS2R19 (taste 2 receptor member 19)
- INTS6 (integrator complex subunit 6)
- OR51T1 (olfactory receptor family 51 subfamily T member 1)
- PRSS48 (serine protease 48)
- OR51S1 (olfactory receptor family 51 subfamily S member 1)
- ARID2 (AT-rich interaction domain 2)
- ZBED6 (zinc finger BED-type containing 6)
- ELOA3P (elongin A3, pseudogene)
- AGO2 (argonaute RISC catalytic component 2)
- ZC3H6 (zinc finger CCCH-type containing 6)
- SPATA31G1 (SPATA31 subfamily G member 1)
- HAPSTR1 (HUWE1 associated protein modifying stress responses)
- ELOA3DP (elongin A3 family member D, pseudogene)
- NOTCH2NLA (notch 2 N-terminal like A)
- FSIP2 (fibrous sheath interacting protein 2)
- ZNF532 (zinc finger protein 532)
- LPP (LIM domain containing preferred translocation partner in lipoma)
- ELK4 (ETS transcription factor ELK4)
- ELOA3BP (elongin A3 family member B, pseudogene)
- GJA9 (gap junction protein alpha 9)
- OR1L6 (olfactory receptor family 1 subfamily L member 6)
- AGO3 (argonaute RISC catalytic component 3)
- DEFB121 (defensin beta 121)
- LCOR (ligand dependent nuclear receptor corepressor)
- CLDN20 (claudin 20)
- RGPD6 (RANBP2 like and GRIP domain containing 6)
- KMT2C (lysine methyltransferase 2C)
- TNRC6B (trinucleotide repeat containing adaptor 6B)
- GDAP2 (ganglioside induced differentiation associated protein 2)
- TYW5 (tRNA-yW synthesizing protein 5)
- DIP2C-AS1 (DIP2C antisense RNA 1)
- PHC3 (polyhomeotic homolog 3)
- OR8B4 (olfactory receptor family 8 subfamily B member 4)
- NFAT5 (nuclear factor of activated T cells 5)
- OCLM
- H2BC14 (H2B clustered histone 14)
- TRIM13 (tripartite motif containing 13)
- ZNF805 (zinc finger protein 805)
- TAS2R30 (taste 2 receptor member 30)
- SPDYE16 (speedy/RINGO cell cycle regulator family member E16)
- OR51A7 (olfactory receptor family 51 subfamily A member 7)
- UBN2 (ubinuclein 2)
- TEX47 (testis expressed 47)
- PBOV1 (prostate and breast cancer overexpressed 1)
- ZBTB20 (zinc finger and BTB domain containing 20)
- TAS2R46 (taste 2 receptor member 46)
- BIRC6 (baculoviral IAP repeat containing 6)
- NHLRC2 (NHL repeat containing 2)
- TSHZ2 (teashirt zinc finger homeobox 2)
- RAX (retina and anterior neural fold homeobox)
- RGPD5 (RANBP2 like and GRIP domain containing 5)
- VPS13B (vacuolar protein sorting 13 homolog B)
- NFIA (nuclear factor I A)
- KCNRG (potassium channel regulator)
- N4BP2L2 (NEDD4 binding protein 2 like 2)
- DGKH (diacylglycerol kinase eta)
- ALMS1 (ALMS1 centrosome and basal body associated protein)
- OR2D2 (olfactory receptor family 2 subfamily D member 2)
- TAS2R31 (taste 2 receptor member 31)
- PLEKHA3 (pleckstrin homology domain containing A3)
- ZNF483 (zinc finger protein 483)
- ANKRD61 (ankyrin repeat domain 61)
- ZNF891 (zinc finger protein 891)
- POU5F2 (POU domain class 5, transcription factor 2)
- TAS2R13 (taste 2 receptor member 13)
- DDI2 (DDI proteasomal shuttling factor 2)
- MAP3K2 (mitogen-activated protein kinase kinase kinase 2)
- CDR1 (cerebellar degeneration related 1)
- ZNF717 (zinc finger protein 717)
- OR8B8 (olfactory receptor family 8 subfamily B member 8)
- ZFHX3 (zinc finger homeobox 3)
- WDR74 (WD repeat domain 74)
- CCDC144NL (CCDC144A N-terminal like (pseudogene))
- GPR52 (G protein-coupled receptor 52)
- MBD5 (methyl-CpG binding domain protein 5)
- SHPRH (SNF2 histone linker PHD RING helicase)
- SPDYE1 (speedy/RINGO cell cycle regulator family member E1)
- TAS2R39 (taste 2 receptor member 39)
- ATXN1 (ataxin 1)
- ZNF852 (zinc finger protein 852)
- OR51C1 (olfactory receptor family 51 subfamily C member 1)
- TAS2R4 (taste 2 receptor member 4)
- SPDYE5 (speedy/RINGO cell cycle regulator family member E5)
- C11orf65 (chromosome 11 open reading frame 65)
- INO80D (INO80 complex subunit D)
- USF3 (upstream transcription factor family member 3)
- SLC9C1 (solute carrier family 9 member C1)
- USP45 (ubiquitin specific peptidase 45)
- GCNT7 (glucosaminyl (N-acetyl) transferase family member 7)
- TAS2R3 (taste 2 receptor member 3)
- ZNF782 (zinc finger protein 782)
- ADAM20 (ADAM metallopeptidase domain 20)

Set: ENOX1-AS1
